# JUND 26020271 ChIP-Seq SMOOTH MUSCLE Human

Organism: Homo sapiens
Source: Enrichr library ChEA 2022
Set type: target genes near binding peaks of a transcription factor in ChIP experiments
Resource: https://maayanlab.cloud/chea3/

Genes (1573):
AAGAB, ABCC12, ABCC2, ABCG2, ABHD2, ABL2, ABLIM3, ABR, ABTB2, ACAD9, ACBD6, ACKR5, ACP6, ACSS1, ACTL8, ACTR3, ADAM12, ADAM17, ADAM9, ADAMTS1, ADAMTS8, ADAMTSL3, ADARB1, ADM, ADNP2,
ADORA2B, AEN, AFF1, AGAP5, AGAP6, AGFG2, AGTR1, AHCY, AHI1, AHNAK2, AKAP13, AKIRIN2, AKR1B1, AKR1B10, AKR1C1, ALCAM, ALDH4A1, ALKBH8, ALOX5AP, ALS2, AMHR2, AMN1, ANGPTL2, ANKRD13A, ANKRD44,
ANKRD53, ANTXR1, ANTXR2, ANXA1, ANXA10, ANXA3, ANXA5, ANXA8L1, AP1AR, AP2A1, AP2B1, APLNR, APOBEC3B, APOC1, APOL5, APTX, AQP11, ARFGAP1, ARG2, ARGLU1, ARHGAP12, ARHGAP23, ARHGAP6, ARHGEF12, ARHGEF18,
ARID3B, ARID5B, ARIH1, ARL14, ARL6IP6, ARMCX4, ARRB1, ARSI, ART4, ARTN, ASAH2, ASB1, ASB5, ASCC2, ASH1L, ATF3, ATG16L1, ATG3, ATG7, ATN1, ATP10D, ATP1A1, ATP8A1, ATP8B3, ATP9B,
ATXN1, AVL9, AXL, B3GALNT2, B3GNT5, B4GALNT2, B4GALT5, BAD, BAG3, BANP, BBC3, BBS12, BCAR3, BCCIP, BCL10, BCL2L10, BCL6, BCL9, BDKRB1, BEND6, BEST3, BFSP1, BHLHE40, BIN3, BIRC2,
BLK, BLOC1S1, BNC1, BNIP2, BRAF, BRCA2, BRD10, BRD2, BRD4, BST1, BTG1, BTG3, BTN3A2, BTRC, BUB1B, BZW2, C1GALT1, C5AR1, C6, CA12, CA6, CABLES1, CABLES2, CACNA1I, CACNG4,
CACYBP, CALM1, CALM3, CAMK2D, CAMK2N1, CAMTA1, CAPN2, CAPNS1, CARD10, CARD8, CASP7, CAV1, CBL, CCDC127, CCDC30, CCDC57, CCDC61, CCDC83, CCK, CCL20, CCL26, CCL7, CCNI, CCNY, CD101,
CD109, CD163L1, CD164, CD200, CD274, CD276, CD58, CD70, CD82, CD99, CDA, CDC42, CDC42BPG, CDC42EP3, CDC73, CDCP1, CDH13, CDH17, CDH5, CDIPT, CDK3, CDK5R2, CDK5RAP2, CDK7, CDKN2AIP,
CENPE, CEP120, CFAP144, CFD, CFLAR, CHCHD5, CHCHD7, CHMP1B, CHMP4B, CHMP6, CHRNA10, CHRNA9, CHST11, CHST3, CIB3, CIRBP, CITED2, CITED4, CLDN16, CLDN19, CLDN22, CLDN3, CLDN8, CLEC14A, CLEC17A,
CLEC3B, CLIC1, CLIP2, CLIP4, CLN8, CLPB, CLTB, CLU, CMIP, CMTM1, CMTM8, CNBP, CNDP2, CNN1, CNOT10, CNTF, CNTROB, COG5, COG7, COL12A1, COL16A1, COL1A1, COL24A1, COL5A1, COL7A1,
COMMD3, COPS8, CORT, COTL1, CPA6, CPEB2, CPLX3, CPNE7, CPNE9, CRBN, CREB5, CREG2, CRKL, CRTC1, CRYAA, CRYBB1, CRYGS, CSDC2, CSNK1A1, CSNK1D, CSNK2A1, CSPG4, CSRNP1, CST1, CST2,
CST4, CSTL1, CTAGE1, CTBS, CTDSPL2, CTHRC1, CTNNAL1, CTNNBL1, CTRL, CTSB, CTSD, CTSK, CTTN, CTTNBP2NL, CUL2, CUL4B, CWC22, CXCL2, CXCL3, CXCR3, CXXC5, CYB561, CYB5D2, CYCS, CYLD,
CYP2B6, DAGLB, DAXX, DBT, DCAF4L2, DCHS1, DCP1B, DDX10, DDX21, DDX52, DDX60L, DEFB134, DEGS1, DEPDC4, DGAT2, DGAT2L6, DGKD, DHRS12, DHRS13, DHTKD1, DHX32, DHX8, DKK1, DKK3, DLG1,
DLST, DMXL1, DNAAF19, DNAJB5, DNAJC21, DNAL4, DNMBP, DOCK2, DOCK5, DOK1, DOK5, DOT1L, DPP9, DPYD, DRC8, DSG2, DSG3, DTWD2, DTYMK, DUSP1, DUSP12, DUSP2, DUSP5, DUSP8, DYNC1H1,
DYNLT1, DYTN, E2F7, E2F8, ECE1, ECSIT, EDIL3, EDN2, EGFR, EHD3, EI24, EIF1, EIF2AK4, EIF2B2, EIF2S1, EIF3B, EIF4E, ELFN2, ELK3, ELOVL5, EMP3, ENAM, ENC1, ENO1, ENTPD7,
ENTPD8, EPCAM, EPHA2, EPSTI1, ERAP2, ERMN, ERMP1, ERN1, ESF1, ESYT2, ETAA1, ETS1, ETS2, ETV1, ETV5, ETV7, EXOC1, EXOSC9, EXT1, F2, F2RL1, F3, FADD, FAM110B, FAM131C,
FAM13A, FAM163A, FAM170B, FAM177A1, FAM193B, FAM25C, FAM81B, FANK1, FAP, FAR1, FAR2, FBXL20, FBXL3, FBXO15, FBXO32, FBXO33, FBXO7, FBXW8, FCGR1A, FCHSD1, FCRLB, FER, FER1L6, FGF1, FGF2,
FGF7, FGF9, FGFBP3, FHAD1, FHL2, FILIP1L, FJX1, FKBP3, FLCN, FLNC, FLT1, FNBP1, FNDC7, FNTB, FOS, FOSB, FOXN3, FOXO3, FOXQ1, FOXS1, FPR3, FRK, FSHB, FTCD, FTH1,
FTL, FXYD2, FYCO1, FZD2, FZD8, FZR1, GABARAPL1, GABRE, GADD45A, GADD45B, GADD45G, GAL, GALNT12, GAS2L3, GAS6, GBE1, GBP2, GCNT4, GDPD4, GEM, GFM2, GIGYF1, GIP, GIPC3, GJA3,
GJC1, GJD4, GK, GLG1, GLI1, GLIPR1L2, GLRB, GLRX5, GLS, GLYATL2, GLYCTK, GMCL1, GMPR, GNA15, GNAT2, GNB2, GNE, GNGT1, GNLY, GNPDA1, GOLGA5, GOLGA6L10, GOLGA7B, GOLM1, GOT2,
GPC1, GPR137C, GPR15, GPR150, GPR176, GPR183, GPR3, GPRC5A, GPSM3, GRIN3B, GRSF1, GSG1, GSN, GSTA4, GSTM5, GSX2, GTF2IRD1, GTF2IRD2, GTF3C1, GTF3C3, GTF3C6, GTPBP1, GTPBP4, GTSF1L, GXYLT1,
GZF1, HAO2, HAUS5, HBE1, HBP1, HCG22, HCLS1, HEATR6, HECA, HEG1, HEPN1, HES4, HEXB, HEXIM1, HFM1, HGS, HIF3A, HIP1R, HIPK2, HIVEP3, HK2, HMGCS1, HMOX1, HNF4A, HNRNPA0,
HNRNPC, HOOK2, HOPX, HORMAD2, HPD, HPS1, HPS4, HSP90AB1, HSPA5, HSPB1, HSPB8, HTATIP2, HTR1B, HTR3E, HTR7, HTRA1, HYAL2, ID1, IDI2, IER5L, IFIH1, IFNB1, IFNGR1, IFRD1, IFT52,
IFT57, IGF1, IGFN1, IL13RA1, IL16, IL18, IL1R1, IL1RAP, IL1RN, IL22, IL22RA1, IL23R, IL24, IL31RA, IL4R, IL6R, IL6ST, IL7R, INA, ING4, INHBA, INSIG1, INTS3, INTS7, IQCE,
IQUB, IRAK2, IRGC, ISG20, ISLR, ITGA11, ITGA3, ITGA6, ITGAE, ITGAV, ITGB3, ITGB5, ITGBL1, ITPKA, ITPRIP, ITPRIPL2, JMY, JOSD1, JUND, KANK1, KANK4, KAT2B, KATNAL2, KBTBD8, KCNA1,
KCNC1, KCNE4, KCNG1, KCNG4, KCNIP1, KCNJ15, KCNJ8, KCNK3, KCNN4, KCTD19, KCTD20, KCTD4, KCTD7, KDM6B, KGD4, KIAA0513, KIAA1755, KIF13B, KIF20B, KIF2A, KIF3C, KLF2, KLF4, KLF6, KLHDC7B,
KLHL2, KLHL21, KLHL38, KLHL4, KLK4, KRABD3, KRT12, KRT19, KRT28, KRT31, KRT7, KRT81, KRTAP2-4, KRTAP21-3, KRTAP4-12, KRTAP4-7, KRTAP4-9, KSR1, KYNU, LAMB3, LAMC1, LAMC2, LAPTM4A, LAT, LCA5,
LCN1, LCN15, LCOR, LDHA, LDHAL6B, LDLR, LDLRAD2, LEFTY2, LEKR1, LETM2, LETMD1, LIAS, LIG4, LILRB5, LIM2, LIMK1, LIMS3, LIPC, LIPH, LLGL1, LMBR1, LMCD1, LMNA, LMO1, LMO4,
LMO7, LNX1, LOC728392, LOC728743, LOXL2, LPAR1, LPAR6, LPCAT1, LPIN2, LRFN3, LRP4, LRPPRC, LRRC37A, LRRC8A, LRRC8B, LRRC8C, LRRFIP1, LRRK2, LSAMP, LTA4H, LTB4R, LTBP2, LY6K, LYPD1, LYSMD2,
LYZL2, MAFF, MAFK, MAGEA4, MAGI3, MAGOHB, MALL, MANBAL, MAP1B, MAP1LC3A, MAP1LC3B2, MAP2K3, MAP3K14, MAP4, MAP4K5, MAP7D1, MAPK10, MAPK6, MAPKAPK5, MAPRE1, MAPRE2, MAST1, MAST2, MASTL, MAVS,
MB, MBIP, MBNL2, MBTD1, MCCC2, MCL1, MCM4, ME2, MED15, MED20, MEIS1, MEPE, METRNL, METTL8, MFSD6L, MGAT5B, MGST2, MICALL1, MIF, MKS1, MLANA, MLF1, MLLT11, MLLT3, MMAB,
MMP2, MMP28, MMP3, MOCOS, MON1A, MORN3, MOSPD2, MPP1, MPP7, MPV17, MPZL3, MRGPRF, MRPL11, MRPL48, MRPL9, MRPS10, MRPS16, MRPS18A, MRPS30, MRPS31, MSC, MT2A, MTAP, MTM1, MTMR11,
MTMR2, MTMR9, MVP, MXD1, MXI1, MYADM, MYC, MYEOV, MYH13, MYL12A, MYL12B, MYL6, MYLIP, MYLK2, MYO18B, MYO19, MYO1B, MYO1E, MYO5C, MYO9B, MYOF, MYOG, NAA16, NAA25, NAA30,
NAB1, NANOS3, NAPG, NAPSA, NAT2, NBEAL1, NBPF1, NBPF3, NCAPH, NCBP1, NCF2, NDRG1, NDRG4, NDST1, NDUFB1, NDUFS8, NEDD4, NEIL2, NEK1, NFIL3, NGRN, NHLH2, NINJ2, NIPAL3, NIPAL4,
NLRX1, NMB, NME7, NMT1, NOC3L, NOD1, NOL8, NOL9, NPAS4, NPC1L1, NPEPPS, NPHP4, NPR2, NR0B2, NR1D1, NR1D2, NR2F2, NR6A1, NRG1, NRIP3, NSFL1C, NSMCE1, NSUN4, NT5C, NTN5,
NUBP1, NUDT18, NUP153, NUP93, NXT2, OAF, OBP2A, OCIAD1, OCIAD2, OGT, OLIG2, OR10S1, OR10W1, OR1L8, OR2A1, OR2AT4, OR2W3, OR4E2, OR4F6, OR4K5, OR51A2, OR52H1, OR52K1, OR6A2, OR6C65,
OR7A17, OR7D2, ORM1, ORMDL3, OSBPL7, OSBPL8, OSGIN2, OSR1, OSTF1, OTUD3, OTUD7B, OXCT1, P2RY4, PADI3, PAK1, PAM, PAMR1, PAQR8, PARD6B, PARK7, PARP15, PARP16, PARP4, PAWR, PCNT,
PCOLCE2, PCSK5, PCSK6, PDE10A, PDE4A, PDE4DIP, PDE8A, PDGFRB, PDK1, PDK2, PDLIM5, PDLIM7, PDZD2, PEX13, PEX6, PFDN1, PFDN4, PFKP, PFN1, PGAM1, PGAP1, PGAP2, PGLS, PGM3, PHC3,
PHLDA1, PHLDA3, PHLDB2, PHRF1, PI15, PI4K2A, PI4KB, PIGV, PIGY, PIK3CB, PIK3R3, PIM3, PIN1, PIP5K1A, PIP5KL1, PJA2, PKD1L1, PKIA, PKNOX1, PKP3, PKP4, PLA2G12A, PLA2G2D, PLA2G3, PLA2G4A,
PLA2G4C, PLAGL1, PLAT, PLCB4, PLCD3, PLD1, PLEC, PLEK2, PLEKHA2, PLEKHG4, PLEKHG6, PLEKHG7, PLEKHM1, PLIN4, PLSCR1, PLTP, PLXND1, PMAIP1, PMEPA1, PMF1, PMVK, PNLIPRP1, PNMA3, PNPLA5, PNRC1,
POLM, POLR2J2, POLR3GL, PON3, PORCN, POTEB, POTEC, POU2AF1, POU2F3, PPFIA4, PPL, PPM1A, PPM1F, PPP1R15B, PPP2CA, PPP2CB, PPP2R5A, PPP3R2, PPRC1, PPTC7, PRB1, PRC1, PRDM4, PRDX2, PRDX4,
PRELID2, PREX1, PRKAR2B, PRKCI, PRLHR, PRMT1, PRPS1L1, PRPSAP2, PRR16, PRR7, PRSS3, PRTFDC1, PSAP, PSCA, PSG1, PSG11, PSG2, PSG3, PSG4, PSG7, PSG8, PSG9, PSIP1, PSMA5, PSTK,
PTGER2, PTGER4, PTGES, PTHLH, PTOV1, PTP4A1, PTP4A2, PTPDC1, PTPRB, PTPRD, PTPRF, PTPRH, PTPRK, PTPRO, PTTG1IP, PURB, PXK, PYGB, PYGL, R3HCC1, RAB11B, RAB11FIP1, RAB12, RAB13, RAB27A,
RAB31, RAC1, RACGAP1, RAD17, RAD23A, RAI14, RALB, RALGDS, RALY, RANBP6, RANGAP1, RAP1GAP, RAPGEF6, RASA2, RASA4, RASAL2, RASEF, RASSF1, RBBP7, RBM42, RBP1, RCAN1, RDH10, RDH13, RECK,
RELL1, RERE, RGS17, RGS20, RHBDL3, RHCG, RHOB, RHOBTB2, RHOBTB3, RHOJ, RHOQ, RIC8B, RIMBP3C, RIN1, RIN3, RNASE10, RNF114, RNF122, RNF144A, RNF168, RNF169, RNF185, RNF216, RNF34, RNF44,
RNPC3, RNPS1, ROBO4, RP1, RP9, RPA3, RPAIN, RPAP1, RPE65, RPL24, RPLP0, RPRD1B, RPS14, RPS29, RRP12, RRP7A, RSPH3, RUNDC3B, RUNX1, RUNX2, S100A11, S100A16, S100A2, S100A6, SAAL1,
SACK1C, SACS, SAMD9, SAMD9L, SASH1, SBK2, SBSN, SCAP, SCD5, SCG2, SCGB2A2, SCGN, SCLT1, SCN4A, SDC3, SDC4, SDCBP2, SDCCAG8, SEC22B, SEC31B, SELPLG, SEPSECS, SERINC2, SERP1, SERP2,
SERPINA3, SERPINB1, SERPINB2, SERPINB6, SERPINE1, SERTAD1, SEZ6, SFN, SFRP1, SFTPB, SFXN5, SGIP1, SGMS2, SH2B3, SH3BGRL3, SH3BP5, SH3BP5L, SH3D19, SH3PXD2A, SH3RF1, SH3RF2, SH3RF3, SHC3, SHC4, SHISA7,
SHROOM4, SIN3B, SIPA1L2, SIRPD, SLA, SLAIN2, SLC12A2, SLC16A14, SLC16A4, SLC18A3, SLC19A1, SLC19A2, SLC1A5, SLC25A45, SLC27A1, SLC2A1, SLC2A14, SLC2A9, SLC30A10, SLC30A3, SLC35D1, SLC35E3, SLC35E4, SLC36A1, SLC38A12,
SLC38A5, SLC3A1, SLC4A11, SLC4A4, SLC5A11, SLC5A12, SLC6A12, SLC6A6, SLC7A11, SLC7A2, SLC8A1, SLC9A1, SLC9D1, SLFN12, SLFN5, SLN, SMAD2, SMAD5, SMAD7, SMAGP, SMARCAD1, SMARCC2, SMARCD2, SMC3, SMCHD1,
SMOX, SMS, SMYD3, SNAI2, SNAP23, SND1, SNED1, SNN, SNX27, SOCS6, SOD2, SON, SOST, SOX13, SP1, SPATA12, SPATA13, SPATA2L, SPC24, SPHK1, SPIN3, SPINK4, SPOCK1, SPRED2, SPRR1B,
SPRR2E, SRD5A3, SRGAP2, SRI, SRP14, SRPX2, SS18, SSH1, SST, ST14, ST6GALNAC4, STAMBP, STAP1, STARD3NL, STARD5, STAT5B, STATH, STBD1, STK32B, STK35, STK38L, STK4, STK40, STON2, STX12,
STX18, STX1A, STXBP5, SULT1C4, SUMF1, SUMF2, SUN1, SYCE1L, SYF2, SYNRG, SYT10, SYT12, SYT13, SYTL2, TADA3, TAF15, TAF1D, TAGLN2, TANC2, TANK, TAOK3, TAS2R60, TBC1D15, TBC1D17, TBC1D19,
TBC1D22A, TBC1D25, TBKBP1, TBPL2, TBX19, TCP10L, TCP11L2, TCTN2, TEAD1, TEKT3, TEP1, TES, TESC, TEX28, TFB1M, TFE3, TGFB2, TGFBR2, TGFBR3, TGM4, THADA, THAP4, THAP9, THEM5, THOC6,
THY1, TIAM2, TIFA, TIMM44, TIMP2, TIMP4, TINAGL1, TIPE3, TIPRL, TLE6, TLR2, TM4SF1, TM4SF18, TM4SF5, TMC1, TMC7, TMCO5A, TMEM100, TMEM102, TMEM114, TMEM119, TMEM127, TMEM14A, TMEM158, TMEM163,
TMEM18, TMEM198, TMEM212, TMEM38B, TMEM39A, TMEM40, TMEM87B, TMPRSS9, TMSB10, TMTC1, TNFAIP3, TNFRSF10B, TNFRSF11A, TNFRSF11B, TNFRSF12A, TNFRSF1A, TNFRSF1B, TNFRSF6B, TNFSF14, TNFSF9, TNKS2, TNXB, TOM1, TP53, TP53BP2,
TP53INP2, TPBG, TPM4, TPMT, TPO, TRAF6, TRIB2, TRIB3, TRIL, TRIM27, TRIM45, TRIM55, TRIM56, TRIM8, TRPC4AP, TRPC7, TRPM1, TRPV1, TRPV2, TRUB1, TRUB2, TSC22D2, TSLP, TSPAN18, TSPAN8,
TTC39A, TTC9B, TTLL1, TTLL7, TTYH3, TUBA1A, TUBB6, TUBG2, TULP4, TXNDC15, TXNDC8, TYRP1, TYW3, UBAP2L, UBASH3A, UBC, UBE2B, UBE2G1, UBE2H, UBE2I, UBE2V1, UBN2, UBQLN1, UBR2, UCHL3,
UCP2, UGT2B10, ULBP1, ULBP3, ULK4, UMPS, UNC13A, UNK, UPP1, UQCRC1, UQCRC2, UQCRHL, USP12, USP22, USP3, USP33, USP36, USP46, USP53, USP9X, UST, UXT, VAMP7, VAT1L, VEGFC,
VHLL, VIM, VOPP1, VPS37B, VPS52, VRK2, VSIG1, VTI1A, VTI1B, VWA5B1, VWCE, WASF2, WDR1, WDR35, WEE1, WFDC3, WFIKKN1, WNT7B, WNT9A, WSB2, WSCD1, WTIP, WWTR1, XBP1, XKR6,
XPA, XPC, XPNPEP1, XPO1, XPO5, XRRA1, XYLB, YAP1, YIPF6, YKT6, YTHDC2, YTHDF3, YWHAG, YWHAQ, YWHAZ, YY1AP1, ZBTB12, ZBTB38, ZBTB39, ZC3H12A, ZC3H12C, ZC3H4, ZC3HAV1, ZC4H2, ZCCHC17,
ZCCHC24, ZCCHC7, ZDHHC2, ZDHHC3, ZEB2, ZFAND2A, ZFP14, ZFP36L1, ZFYVE16, ZFYVE27, ZG16B, ZHX2, ZIK1, ZMIZ2, ZNF121, ZNF14, ZNF212, ZNF217, ZNF219, ZNF251, ZNF280D, ZNF300, ZNF324, ZNF367, ZNF395,
ZNF44, ZNF460, ZNF483, ZNF487, ZNF496, ZNF517, ZNF593, ZNF594, ZNF620, ZNF646, ZNF655, ZNF683, ZNF687, ZNF697, ZNF710, ZNF718, ZNF76, ZNF774, ZNF813, ZNF823, ZNF827, ZSCAN20, ZXDB

Study: PMID:26020271
